GO term: nuclear inner membrane
Species: Arabidopsis thaliana
Database: Gene Ontology annotations
Description: The inner, i.e. lumen-facing, lipid bilayer of the nuclear envelope.
Identifier: GO:0005637
Synonyms: inner nuclear membrane; nucleus inner membrane
Parent terms: is a organelle inner membrane; is a nuclear membrane
Aspect: cellular component
Evidence codes: EXP inferred from experiment; IBA biological aspect of ancestor; IDA direct assay; IEA electronic annotation

Genes annotated directly (10):
- AT3G49840 (transmembrane protein (DUF2215)): located in, IEA
- AT1G09470 (myosin heavy chain, cardiac protein): located in, EXP PMID:27630107; IEA
- AT5G46560 (Man1-Src1p-carboxy-terminal domain protein): is active in, IBA | located in, IEA
- AT1G33230 (TMPIT-like protein): is active in, IBA
- SUN2 (SAD1/UNC-84 domain protein 2): located in, EXP PMID:19807882; EXP PMID:21294795; EXP PMID:24667841; EXP PMID:25412930; 1 more
- AT3G05830 (spindle pole body component-like protein): located in, EXP PMID:27630107; IEA
- SUN1 (SAD1/UNC-84 domain protein 1): located in, EXP PMID:19807882; EXP PMID:21294795; EXP PMID:24667841; EXP PMID:25412930; 1 more
- AT5G26770 (myosin heavy chain, cardiac protein): located in, EXP PMID:27630107; IEA
- AT5G67610 (transmembrane protein (DUF2215)): is active in, IDA PMID:34822788 | located in, IEA
- AT4G31430 (flocculation protein): located in, EXP PMID:24824484; IEA
